# regulation of DNA-templated DNA replication initiation

Organism: Drosophila melanogaster
Source: Gene Ontology annotations
Aspect: biological process
Evidence codes: IBA biological aspect of ancestor; IEA electronic annotation; IMP mutant phenotype

Any process that modulates the frequency, rate or extent of initiation of DNA-dependent DNA replication; the process in which DNA becomes competent to replicate. In eukaryotes, replication competence is established in early G1 and lost during the ensuing S phase.

Genes annotated directly (4):
- Cdk1 (Cyclin-dependent kinase 1): involved in, IMP PMID:29746464
- dup (double parked): involved in, IEA; IBA
- geminin (geminin): involved in, IBA
- Rif1 (Rap1 interacting factor 1): involved in, IMP PMID:26022086; IMP PMID:29746464

Identifier: GO:0030174
Synonyms: DNA replication licencing; DNA replication licensing; regulation of DNA-dependent DNA replication initiation
Parent terms: is a regulation of DNA-templated DNA replication
Regulates: regulates DNA replication initiation
